microRNA set: lymphocyte apoptotic process (GO:0070227)
Species: Rattus norvegicus
Database: miEAA, GO Annotations indirect mature

microRNAs (7):
rno-miR-1-3p, rno-miR-15b-5p, rno-miR-16-5p, rno-miR-221-3p, rno-miR-222-3p, rno-miR-24-3p, rno-miR-34a-5p
